Phenotype: decreased intestinal epithelial chloride transmembrane transport
Species: Mus musculus
Database: Mouse Genome Informatics, Mammalian Phenotype annotations of single-gene genotypes
Description: decrease in the directed movement of a chloride from one side of the intestinal epithelial cell membrane to the other
Identifier: MP:0014208
Parent terms: is a abnormal intestinal epithelial chloride transmembrane transport

Genes whose perturbation gives this phenotype (1):
- Cftr (CF transmembrane conductance regulator): Cftr<tm1Hgu>/Cftr<tm1Hgu> PMID:1382232; Cftr<tm1Bay>/Cftr<tm1Bay> PMID:7505691; Cftr<tm1Unc>/Cftr<tm1Unc> PMID:7527588; 2 more
